Relations of Homo sapiens CNTNAP4 in curated interaction databases, through Pathway Commons

CNTNAP4 interacts with ANLN (BioGRID) [PMID 31586073]; APBA1 (BioGRID/HPRD) [PMID 12093160]; AURKB (BioGRID) [PMID 31586073]; BCL7C (IntAct/BioGRID) [PMID 24981860]; CASK (IntAct/BioGRID/HPRD) [PMID 12093160]; CHMP4C (BioGRID) [PMID 31586073]; CIT (BioGRID) [PMID 31586073]; ECT2 (BioGRID) [PMID 31586073]; FBXO21 (IntAct/BioGRID/HPRD) [PMID 12421765]; FOLR1 (BioGRID) [PMID 34185411]; HSF1 (BioGRID) [PMID 36339263]; KIF14 (BioGRID) [PMID 31586073]; KIF20A (BioGRID) [PMID 31586073]; KIF23 (BioGRID) [PMID 31586073]; MACF1 (IntAct/BioGRID/HPRD) [PMID 12421765]; MAST3 (IntAct/BioGRID) [PMID 12421765]; NGB (BioGRID) [PMID 31405213]; PRC1 (BioGRID) [PMID 31586073]; RANBP10 (IntAct/BioGRID/HPRD) [PMID 12421765]; RRP1B (IntAct) [PMID 20926688]; TIAM1 (IntAct/DIP) [PMID 23395182].